Organism: Mus musculus
Source: Alliance of Genome Resources curated wild-type expression
Aspect: anatomical structure

Genes expressed here (14):
- Ar (androgen receptor): (TS26, immunohistochemistry) PMID:11735006
- Dnmt1 (DNA methyltransferase 1): (TS26, RNA in situ); (TS28, RNA in situ); 1 more
- Hoxa13 (homeobox A13): (TS28, RT-PCR) PMID:10210434
- Kdm1a (lysine (K)-specific demethylase 1A): (TS28, RNA in situ); (TS27, RNA in situ)
- Nkx3-1 (NK3 homeobox 1): (TS28, RNase protection) PMID:10215624
- Sox9 (SRY (sex determining region Y)-box 9): (TS26, RNA in situ) PMID:25261715
- Tmprss2 (transmembrane protease, serine 2): (TS28, RT-PCR) PMID:16428450
- Wnt10a (WNT family member 10A): (TS28, RNA in situ)
- Wnt16 (WNT family member 16): (TS28, RNA in situ)
- Wnt4 (WNT family member 4): (TS28, RNA in situ)
- Wnt5b (WNT family member 5B): (TS28, RNA in situ)
- Wnt6 (WNT family member 6): (TS28, RNA in situ)
- Wnt7b (WNT family member 7B): (TS28, RNA in situ)
- Wnt9a (WNT family member 9A): (TS28, RNA in situ)

Structure: bulbourethral gland of male
The bulbourethral gland of male (bugl) (syn: Cowper's gland) (TS:23-TS:28). Paired epithelial secretory glands develop at the junction of the phallic/penile/clitoral and pelvic urethra in males and females. First seen at E15.5 (TS:23), budding out from the epithelium of the urethra in both sexes. They are larger in the male. Growth is dependant on androgens and in males, they canalise after birth (TS:27, P1) opening into the urethra and then branch and enlarge during the neonatal period. Comprised of epithelium and a thin interstitium (or connective tissue) which also contains the vasculature (blood vessels). The epithelium of bulbourethral gland is derived from cloacal endoderm. Part of urethra of male/female, and also part of male/female accessory gland. Also called Cowper's gland in human males and not present in human females. It is likely they remain only rudimentary in the adult female mouse.
Identifier: EMAPA:19286
Parent terms: is a male accessory gland; is a exocrine gland; is a bulbourethral gland; part of urethra of male
Child terms with annotated genes: epithelium of bulbourethral gland of male (7); lamina propria of bulbourethral gland of male (5)
